ZNF143 (zinc finger protein 143)
Homo sapiens, ChEA3 tissue library, endocrine glands

Content: genes co-expressed with the factor in samples of this tissue

Co-expressed genes (300):
ZSCAN20, FUBP1, ZHX1-C8orf76, CTD-2583A14.10, ZNF281, NEMP1, CTNS, PPP2R2A, LCORL, ELL, ZNF670, SLFNL1, GEM, POLR3D, MIER1, C5orf34, ZNF622, TEX10, CELF1, CCNT1, TICRR, SENP1, TMPRSS15, RP11-507K12.1, RLF,
MYSM1, RBM19, YRDC, ZNF322P1, ZNF654, MSANTD3-TMEFF1, UBR4, ZNF35, SDCBP, ZSWIM6, OVGP1, RP11-575G13.2, CWC22, TOP3A, FBXO28, CCDC93, SNAPC1, SH2D5, ADNP2, MED1, PEX14, PAK1IP1, TATDN1P1, SCYL2, SRFBP1,
NOC3L, SRP72P2, RP11-529H22.1, TXLNG, RP11-529K1.3, RP11-397P13.6, LRRC8E, CTU1, ZBTB6, RP11-544O24.2, ZSWIM4, FERRY3, EMC1, KPNA4, RP11-393I2.2, FERP1, ALKBH1, TMEM38B, OSBPL8, RP11-123N4.4, TSLIG2, HECTD2, UTP20, CBX5P1, YARS1,
RBM27, MXD1, NUP58, GAS2L3, CBL, PUM1, RB1CC1, TUT7, COX6A1P2, ANKRD17, CCDC112, THOC6, RBBP5, DLX2, SCML1, HMGB1P14, RTTN, ARL5B, ZBTB11, SLC3A2, RBM15, EIF1, RP11-767N6.2, SNX8, HEATR1,
UBA6, PRDM8, RP11-18B3.2, AC007279.2, TCF24, RPS6KC1, HRH1, SWT1, EYA3, ARFIP1, NUFIP2, EEA1, ZNF207, SIRT1, RP11-392O18.2, HTRA2, RP11-30L15.4, QSOX2, B3GNT5, KYAT1, UTP25, MOB1A, DUSP10, RP11-156P1.2, GLIPR1,
LRPPRC, OCLM, CKS1BP3, GPR176, GET3, UBE4A, ERBIN, REST, DHDDS, FOXN2, SEC61A2, UTP15, RP11-737O24.3, MYNN, FNIP1, RELT, PLAGL2, LEMD3, SLC36A4, CCNE2, FUBP3, M6PR, FASTKD5, PPRC1, HEXB,
ELK1, POU5F1P4, RP11-463D19.2, MAGOH, PTBP3, PI4K2A, DDX6, RP11-45M22.4, AC007919.18, TAF9, MARK2P8, FAM53C, NUP98, MAFG, USP36, TUFT1, PES1, RPRD1B, CLDND1, TMED7-TICAM2, TNFSF9, CDC25C, DIAPH3, ATG14, TAF2,
AC004945.1, CHD1, ZNF695, SLC35A2, ATP6V1B2, ZC3H11A, SEC23IP, RP11-635N19.2, AC092641.2, ZNF823, ZNF292, ATP13A3, STX1A, ETF1, BDNF, HNRNPA1P68, FTH1P15, RP11-201O14.1, ATG3, NPM1P26, ZNF700, ZFYVE26, GCNT7, HNRNPA1P49, IL12RB2,
GAD2, MTND5P26, CCDC136, TAS2R14, ENTPD7, CIP2A, CNTNAP1, MEX3B, RP11-330C7.3, MFAP3, CTD-2540L5.9, UBXN7, IQCJ-SCHIP1, CBFB, ZBED6, MTND4P15, LATS2, TRPM7, CTBP2P8, SEMA3C, AOC2, WASHC4, BLZF1, UAP1L1, PATL1,
RP11-551G24.2, PLEKHF2, ARL8B, MTND4P32, AC006355.3, SQSTM1, SLC7A5P1, TRIM9, MAPK6, CCNH, RC3H2, NFIL3, RMC1, KCTD5, CTSA, ZNF878, AP004290.1, FEM1C, ARF4, MAK16, PPT1, VAC14, UBE2W, ABCE1, CHORDC1,
PLD6, TBC1D22B, NXT2, TRPC4, ZBTB43, TOE1, MTRR, ARCN1, KLHL17, RP4-814D15.1, MIMS1, PDCD11, RASAL2, SBNO1, HBS1L, HUS1, WDR26, MID1, ZNF282, MTF1, LIG4, THAP1, RP11-59K5.1, CH17-260O16.1, ULBP2,
AGFG1, PTAR1, ZNF202, SAMD8, QKI, NPAT, GATAD2B, C4orf46, GNA13, RNGTT, PPP1R15B, ZMYND19P1, OTUD3, UBE2SP1, ELL2, ZNF136, MMP16, CLTC, TMBIM6, GNL2, TAF4B, VPS26C, CCNT2, CSTF2, DDX21
